microRNA set: interleukin-23 complex (GO:0070743)
Species: Homo sapiens
Database: miEAA, GO Annotations indirect mature

microRNAs (8):
hsa-miR-103b, hsa-miR-10a-5p, hsa-miR-16-5p, hsa-miR-3614-3p, hsa-miR-4284, hsa-miR-4705, hsa-miR-6511a-3p, hsa-miR-6511b-3p
